GO term: aminophospholipid translocation
Species: Arabidopsis thaliana
Database: Gene Ontology annotations
Description: The movement of an aminophospholipid molecule from one leaflet of a membrane bilayer to the opposite leaflet.
Identifier: GO:0140331
Parent terms: is a aminophospholipid transport; is a phospholipid translocation
Aspect: biological process
Evidence codes: IEA electronic annotation

Genes annotated directly (1):
- ALA3 (aminophospholipid ATPase 3): involved in, IEA
